pharyngeal arch artery morphogenesis
Bos taurus, Gene Ontology annotations

The process in which the anatomical structures of a pharyngeal arch artery is generated and organized. The pharyngeal arch arteries are a series of six paired embryological vascular structures, the development of which give rise to several major arteries, such as the stapedial artery, the middle meningeal artery, the internal carotid artery and the pulmonary artery.

Identifier: GO:0061626
Parent terms: is a artery morphogenesis; part of pharyngeal system development
Aspect: biological process
Evidence codes: IEA electronic annotation

Genes annotated directly: involved in, IEA (6):
BMP4, BMPR2, EDN1, EDNRA, HES1, NOG
